Organism: Homo sapiens
Source: Enrichr library Virus-Host PPI P-HIPSTer 2020
Set type: human proteins that interact, or are predicted to interact, with a virus or viral protein
Resource: http://phipster.org/

Genes (27):
- ARHGEF4 (Rho guanine nucleotide exchange factor 4)
- BRCA1 (BRCA1 DNA repair associated)
- CD8A (CD8 subunit alpha)
- CDK2 (cyclin dependent kinase 2)
- ESR1 (estrogen receptor 1)
- GRB2 (growth factor receptor bound protein 2)
- NMT1 (N-myristoyltransferase 1)
- RB1 (RB transcriptional corepressor 1)
- RBL1 (RB transcriptional corepressor like 1)
- RBL2 (RB transcriptional corepressor like 2)
- SFN (stratifin)
- SMAD3 (SMAD family member 3)
- SMAD7 (SMAD family member 7)
- SRC (SRC proto-oncogene, non-receptor tyrosine kinase)
- STAT1 (signal transducer and activator of transcription 1)
- STAT3 (signal transducer and activator of transcription 3)
- TGFB1I1 (transforming growth factor beta 1 induced transcript 1)
- TK1 (thymidine kinase 1)
- TRIM28 (tripartite motif containing 28)
- TSG101 (tumor susceptibility 101)
- VARS1 (valyl-tRNA synthetase 1)
- YWHAB (tyrosine 3-monooxygenase/tryptophan 5-monooxygenase activation protein beta)
- YWHAE (tyrosine 3-monooxygenase/tryptophan 5-monooxygenase activation protein epsilon)
- YWHAG (tyrosine 3-monooxygenase/tryptophan 5-monooxygenase activation protein gamma)
- YWHAH (tyrosine 3-monooxygenase/tryptophan 5-monooxygenase activation protein eta)
- YWHAQ (tyrosine 3-monooxygenase/tryptophan 5-monooxygenase activation protein theta)
- YWHAZ (tyrosine 3-monooxygenase/tryptophan 5-monooxygenase activation protein zeta)

Set: Pichinde mammarenavirus Z protein (gene: Z)
